# SOX4 (SRY-box transcription factor 4)

Organism: Homo sapiens
Source: ChEA3 tissue library, other lower GI
Content: genes co-expressed with the factor in samples of this tissue

Co-expressed genes (300):
METAP2, BRD3, NRDE2, DYNC1I2, CCDC174, SYF2, YTHDC1, EMX2, PFDN1, EIF5B, SNRNP27, WDR70, NKAP, MPLKIP, CFDP1, UPF2, AHI1, CWF19L2, FRG1HP, MAPK9, NMT2, MTDH, CWC25, FAM133B, TMA16,
TBCA, KNOP1, EIF3J, NSRP1, EIF2S2, AAK1, PMS2P1, RAB13, MESD, WBP4, RSRC1, CIRSR, ZRSR2, TRAPPC5, RSBN1L, RPF1, S100A13, TCF25, PFDN4, OTUB1, OST4, TMA7, HMGXB4, TCEAL9, INO80B,
LDLRAD2, GARRE1, MRPL1, U47924.6, PET100, SFI1, NFIC, MITD1, C12orf43, ERICH1, RSRC2, TRMT10B, C1orf35, H4C3, GTF2F1, SFSWAP, ABCF1, ZBTB8A, ATP5ME, POLR1C, SNRNP35, PDCD5, RPS27L, ZC3H8, PDAP1,
CBX3, LARP1B, POLR2I, HNRNPM, PSMD14, FRG1, CEBPZ, EIF4E2, NDUFV3, SNX22, RTF1, NMT1, TRUB2, KRTCAP2, UQCRQ, RBM8A, MRNIP, AIRIM, RBM34, NUPR1, NDUFA3, RPL32P3, GADD45GIP1, SNRPB2, XPNPEP3,
MED19, VPS28, POLR2J3, RPS28, YIPF2, TMEM258, DDX27, SKA1, POLR2L, GPX4, UQCR11, TIMM44, MRPS21, RPL36AL, ELOB, RP11-449H3.3, COX6C, MRPL41, ZNHIT1, BRD4, C15orf40, MRPL57, ARB2A, CMB9-22P13.1, EMC3,
PI4KB, BEX3, RPAIN, FBXL18, DALRD3, UQCR10, ORAI2, ZCCHC9, HMGB1P5, CERS5, PHPT1, PDCD11, UBL5, HARS1, GATD1, NUBPL, POLR1G, SELENOS, NDUFA2, NSA2, RILPL1, SEM1, ANKS3, FKBP2, CA5A,
SDCCAG8, CCDC59, MRPL48, RP11-286N22.8, RNPC3, FAU, DDX46, TUBGCP2, SEZ6L2, HSPBP1, SUMO2, PSMD9, COX5B, UPF3A, SPRYD4, C12orf57, SERF2, RPL34, ATP5MF, UQCC2, MRPS5, RAD51C, TTF1, MRPL52, LIN52,
SSR4, ROMO1, NELFE, IFITM2, FAAP20, RPS29, TSLIG1, SEC11A, RPL36, TCF23, UPF3B, SREK1IP1, RPL38, SMNDC1, XRRA1, GBP1P1, NDUFS8, MIF, HM13, MRPL33, ZNF556, RNASEK, XRCC1, ZNF835, EPS8L1,
ZDHHC24, TMEM217, COX7A2, LSM7, FSAF1, RFC1, STMP1, IFT22, SPCS2, RFXANK, H3-3A, NDUFS5, PHF20, TMCO1, SPACA9, CSTB, SLC19A1, NDUFB2, PRP4K, ZMAT2, RPP21, RFX1, ORC6, MRPL55, CMTM7,
NME3, IQCK, VPS35L, CETN2, FAM89B, NKAPD1, CIAO3, PQBP1, ID3, MICOS13, NDUFB11, ANKRD11, COX7C, SMARCA4, SYAP1, BORCS8, COMMD6, NDUFAF3, IFT20, NDUFC1, P3H4, NAA38, SNRPD1, H2AJ, DYNC1LI1,
PNKP, MMACHC, SGO2, SURF6, STAG3L2, PFDN5, TMEM134, U2AF1, ATP5IF1, GEMIN6, NARF, IFT38, DRAXIN, EFNA4, DYNLRB1, EIF3CL, GDPGP1, RPL37, TMEM223, P2RX5-TAX1BP3, SNRPD3, AP4M1, PUM3, UBA52, UPP1,
TMEM192, DYNLL1, LRRC27, SSU72, NDUFB7, RBX1, HEPACAM, LTBR, ZCCHC17, SELENOW, CDK11B, SNU13, SH3BGRL3, SMIM7, RNF7, KIN, C19orf25, RPS15, TRMT112, DCPS, RND2, NSUN5, DPY30, TOMM7, CLPTM1L
